positive regulation of heart rate by epinephrine-norepinephrine
Bos taurus, Gene Ontology annotations

The process in which the presence of epinephrine or norepinephrine in the bloodstream activates, maintains or increases the rate of heart contraction.

Identifier: GO:0001996
Synonyms: positive regulation of cardiac contraction rate by epinephrine-norepinephrine; positive regulation of heart contraction rate by adrenaline-noradrenaline; up regulation of heart contraction rate by epinephrine-norepinephrine; up-regulation of heart contraction rate by epinephrine-norepinephrine; upregulation of heart contraction rate by epinephrine-norepinephrine
Parent terms: is a positive regulation of heart rate; part of positive regulation of blood pressure by epinephrine-norepinephrine
Aspect: biological process
Evidence codes: IEA electronic annotation

Genes annotated directly (1):
- ADRB1 (adrenoceptor beta 1): involved in, IEA
